# ZNF517 (zinc finger protein 517)

Organism: Homo sapiens
Source: ChEA3 tissue library, breast
Content: genes co-expressed with the factor in samples of this tissue

Co-expressed genes (300):
SPEG, TRGVB, SH2B1, PRAMEF5, CCNYL3, RP11-72M10.7, EFHB, GFRA2, SEMA6D, KLC4, RP11-707M1.7, TSPAN10, RP11-157L3.11, EFCAB8, COLEC11, EGLN2, CPLX3, SPAG11B, RD3, PRAMEF6, KIR2DS1, AC007312.3, DRD5P2, RPL23AP76, AC152010.1,
CDH22, RP11-1007J8.1, RP11-496I2.4, OR9S24P, ZNF611, IGHV1-12, PABPC1P13, KCNT1, IGHV1OR16-3, BOD1L2, RP11-635O16.1, IGKV1D-22, AC009237.5, GPR156, RP11-388G3.1, CTD-2302A16.2, MKNK2P1, SETD6P1, IGKV2D-23, MESTP2, OR51M1, RP11-293G6__B.8, RPS26P35, RP11-956A19.1, ENPP7P14,
RP11-32P22.1, RP11-266I3.8, RP4-633H17.2, HSPE1P19, POTEA, RPS5P7, IGKV2-23, RP11-324J13.1, CTD-2553L13.7, SPA17P1, NCAPD2P1, GTF2IP12, KLHL26, B3GNT2P1, RP11-399L7.3, GU182357.6, FAM90A7, RP11-1053O12.1, RP11-56P9.5, RPS21P8, RP1-281E18.1, IGLV7-35, TRPV3, ANKDD1A, OR3D1P,
REXO1L4P, KRTAP2-5P, RP11-468N14.5, RP11-776A13.4, FAM90A21P, RP11-502M1.1, YR211F11.2, AL590762.11, MED28P5, CHEK2P5, PYDC2, RP11-170L3.5, OR51G1, RPP40P1, RP4-591B8.3, RP5-945F2.1, TAAR9, RPS27P12, CNN2P2, NPS, PABPC1P12, TUBB4BP4, RPL7L1P12, CFL1P2, IL2RG,
MAP1LC3P, CTD-2272G21.2, RP11-466F5.4, PCDH8P1, CXorf65, AC002429.5, OR4A5, TFPT, CCDC102A, KIR2DS5, CTSLP1, AC128677.3, RP11-738O11.13, AL590763.16, RP11-1217F2.19, RP11-96J19.1, SYT7, RP11-365H23.1, HOXA13, RPL36AP35, SFTPC, GM2AP1, OR12D3, RP11-361A21.3, HMGN2P39,
RP11-216P16.7, CYP46A4P, OR5M5P, RP11-1217F2.22, RP11-15E1.6, RP11-113C12.2, KRTAP13-4, KB-288A10.17, HMGB3P14, RP11-210H10__A.1, DTX2P1, RP11-1H8.4, SMARCE1P4, RP11-94P14.1, RNF5P1, GLULP3, AC004754.3, IGKV1-22, CEACAM22P, RP11-472G23.3, RP11-735A19.3, OSBPL9P1, IMPDH1P6, TMEM100, CCDC28A-AS1,
RP1-241P17.7, AC006987.5, TRADD, RP11-1109M24.12, YBX2P1, CELA2B, ALOX12P2, BNIP3P36, RP5-1050K3.3, RP11-107C10.1, TNNT2, MEMO1P4, OR8U3, AP000351.3, HOXA11, RP11-69H7.2, ARL2BPP6, OR5AM1P, EGLN3P1, DEFB113, OR4K6P, CNN2P3, OR52M1, EIF2S2P2, AC004022.8,
AC004987.9, RP11-754I20.1, PDLIM1P2, GPRASP3P1, AC090774.2, NKX6-2, DCST1, METTL15P3, RP11-511I11.2, OSTCP5, TEX36, TYRO3P, PIK3C2B, PDLIM1P3, CSMD2, RPA2P3, OR2T11, FAM151B, SCGB2B2, BRD7P4, RP11-81A1.8, LRIT1, RP11-158D2.1, HS3ST5, FUT7,
MTCO3P10, RPSAP10, CDX4, CCDC150, KRT18P64, RP4-777G9.1, RP11-197O8.1, SLC25A6, RAP1GAP, RP11-79C23.1, MTCYBP29, LINC00328-2P, FN3K, MTND5P6, RP11-548K12.10, LHCGR, RP11-989E6.11, GOLGA6L1, RP11-468N14.1, RP4-785G19.2, AC006987.6, RP11-44F14.4, RP11-154D3.1, AP1S2P1, AKAP8P1,
RP11-30P6.1, RPL35AP21, SPTLC1P4, RP11-626K17.5, CASQ1, TBX21, PGS1, CFAP77, ESRRA, DTX2, PCARE, MTND4LP7, RP11-56P9.10, UBL4B, MARCHF3, OR5P3, RPL7L1P9, AC002366.3, SYN1, RP11-152F13.10, AF186192.5, KLF2P2, PMCHL1, KNOP1P5, TRMT112P3,
RP11-392A14.9, MTND4P4, BORCS8P1, RP11-5P18.10, FOXO4, RPS4XP12, XTBD1P1, TRAPPC2B, MYH7B, RGSL1, NPHS1, NPIPB1P, RP11-1212A22.7, RP11-1217F2.21, PABPC1P8, POLR2J4, RP11-548K12.3, NUDT1, PATZ1, IFNA21, ZNF45, SLC10A6, NOXRED1, AC125634.1, CARD14,
RP11-493E3.1, MTATP6P19, NLRP12, BRME1, ABCC10, FUT8, SMARCE1P3, RP11-466F5.3, RP11-293B20.2, ALKBH6, TSPYL6, OR7E62P, RP11-310H4.6, BAZ2A, WBP11P1, ARIH2OS, CTD-3088G3.8, SYTL1, RP11-822E23.6, PPP1R14D, PLCXD1, ACTG1P9, EXOC3L4, PSG7, SPMIP7
